# RPL12

Organism: Homo sapiens
Source: miEAA, miRTarBase mature

microRNAs (46):
hsa-miR-200a-3p hsa-miR-6849-3p hsa-miR-4648 hsa-let-7e-5p hsa-miR-873-3p hsa-miR-539-5p hsa-miR-548c-3p hsa-miR-508-5p hsa-let-7g-5p hsa-miR-4433a-3p hsa-miR-4769-5p hsa-miR-6778-5p hsa-miR-16-5p hsa-miR-4793-3p hsa-miR-31-5p hsa-miR-6864-3p hsa-miR-1233-5p hsa-miR-580-3p hsa-miR-939-3p hsa-miR-134-3p hsa-miR-222-3p hsa-let-7b-5p hsa-miR-4747-5p hsa-miR-5189-5p hsa-miR-612
hsa-miR-6720-5p hsa-miR-766-3p hsa-miR-3672 hsa-miR-4293 hsa-miR-4786-5p hsa-miR-661 hsa-miR-6771-3p hsa-miR-1285-3p hsa-miR-218-5p hsa-miR-4654 hsa-miR-4684-5p hsa-miR-5196-5p hsa-miR-6860 hsa-miR-3187-5p hsa-miR-769-5p hsa-miR-193b-3p hsa-miR-335-5p hsa-miR-6512-3p hsa-miR-3675-3p hsa-miR-141-3p hsa-miR-7703
